Curated Gene Ontology annotations of one organism
Evidence codes: ISS sequence or structural similarity

mitochondrial inner membrane (cellular component, GO:0005743)
- MT-CYB (Cytochrome b): located in, ISS

Organism: Eryx colubrinus colubrinus
